Organism: Mus musculus
Source: CellMarker 2.0
Tissue: Bone marrow
Condition: Acute Myeloid Leukemia

Marker genes (2):
- Gsr (glutathione reductase): reported as Gr-1; experiment (PMID 32179751)
- Itgam (integrin alpha M): experiment (PMID 32179751)

Cell type: Myeloid cell, Bone marrow, Acute Myeloid Leukemia
Cell Ontology: CL:0000763
Papers: Dissecting the early steps of MLL induced leukaemogenic transformation using a mouse model of AML. Nature communications 2020 (PMID 32179751)
